Organism: Caenorhabditis elegans
Source: Alliance of Genome Resources disease annotations
Evidence codes: IEA electronic annotation

Associated genes (2):
- lin-45 (Raf homolog serine/threonine-protein kinase): implicated via orthology, IEA based on BRAF (Hsa)
- cyd-1 (G1/S-specific cyclin-D): marker via orthology, IEA based on CCND2 (Hsa)

Further genes annotated to more specific terms (13):
- pcn-1 (Proliferating cell nuclear antigen)
- chk-2 (Serine/threonine-protein kinase chk-2)
- chkr-2 (non-specific serine/threonine protein kinase)
- prmt-5 (Protein arginine N-methyltransferase 5)
- daf-2 (Insulin-like receptor subunit beta;Protein kinase domain-containing protein;receptor protein-tyrosine kinase)
- sma-4 (Dwarfin sma-4;MH2 domain-containing protein)
- let-60 (Ras protein let-60)
- egl-15 (Myoblast growth factor receptor egl-15;receptor protein-tyrosine kinase)
- F59F5.3 (Protein kinase domain-containing protein)
- ver-1 (Protein ver-1)
- spr-2 (Suppressor of presenilin-2)
- kqt-3 (Potassium voltage-gated channel subfamily KQT member 1)
- hmp-2 (Armadillo/beta-catenin-like repeat protein;Beta-catenin-like protein hmp-2)

Disease: germinoma
A germ cell cancer that lacks histologic differentiation. It usually refers to a tumor in the brain.
Identifier: DOID:3304
Synonyms: germinomas
Parent terms: is a brain cancer; is a germ cell cancer
Child terms with annotated genes: seminoma (13); dysgerminoma (2)
